# EXTRACELLULAR REGION

Organism: Homo sapiens
Source: Enrichr library COMPARTMENTS Curated 2025
Set type: proteins located in a subcellular compartment
Resource: https://compartments.jensenlab.org/Search

Genes (1000):
SCGB1D1 SYNGR2 MITD1 JADE2 CDH11 CD79B KRT18 PLA2R1 TNFRSF8 ACTN1 FRK GPD1L FLT1 MASP1 IL1RAP PRLR DPEP1 NOTCH2NLC FGB DCXR KIF20A HEBP2 NMU LCN1 CXADR
SOSTDC1 FGF9 IFI35 ATP8A1 GSTA2 MFGE8 IGFBPL1 IL22RA2 CST7 IL7R VWA2 JUP SAT2 LAMC2 CMBL SLC5A1 TNFRSF11B SORD DUSP11 TAX1BP1 CXCL16 RNASE7 IQGAP2 EHD2 KRIT1
KRT71 FBN1 SPAM1 IL9 KRT78 CCT6A MAN2B2 PRSS27 ARSG DPYS S100A1 LOXL3 TNFRSF1B TMEM256 HEXD HNRNPA2B1 TSPO SCEL H2BC12 PSMD3 SEC13 KLK11 SLTM PFKL CALU
H2AC1 PGAM2 RPS19 CYP4A22 AMN EGFR AQP5 GALNS GHRL PRND SOD1 HSPA9 RAB2B SCAMP2 PSCA MATN2 DNM2 FREM2 RPS11 LYZL4 CPNE3 MINDY4 CCN6 THSD1 CPNE9
PRKD2 LY6K ATP6V1A SNX18 SEMA4C PKNOX2 SRP14 GNAQ OLA1 CUL4B GC LUZP1 PACSIN2 IGSF10 ANGPT4 KIF12 LAMTOR3 PKHD1L1 RPL14 ACHE LSP1 VAMP8 TMPRSS6 ABCB6 GALNT15
DHRSX GABRB2 SPX KPNB1 SCRN2 CDC37L1 DUOX2 HIRA CAND1 EPPIN VGF USH2A TFRC STAG3 LRRK2 PMEL PDGFC S100A12 HGD KRT72 CHRDL2 AGL DEFB105B HSPB6 CAMK4
KRT34 STC2 ACSM1 RAB27A ESM1 VPS35 LOXL2 ABCC6 MYO5B LOXL1 UBE2D2 SLC22A11 KRT10 ST8SIA2 FGFBP3 SIGLEC6 SLC12A3 GPRC5B SYTL1 HTN1 NPC1 DEFB132 ANXA5 HLA-DRA GPD1
LILRB4 NCAPH2 KRT27 ALK CHMP2A HSPA2 TREH LECT2 ARL8A SLC9A3 INSL5 WNT5A PCBP1 CBR1 SCNN1B CDHR2 EPDR1 RFXANK NAGLU ADAM23 GPR155 IL15 CCL26 ALPP ABCC11
MGAT4A IL17D SAA4 SERPINI1 DRC9 IL1B PCBD1 TGM4 COL6A5 SNRNP25 GP6 PDXK GALP PSMB6 HPX SLC12A9 WAPL TXLNA PDIA3 PRC1 LY75-CD302 CEP250 ST6GAL1 TAC4 PATE2
IL4R PAEP EDIL3 ACOT12 PTGFR MSMB SLC5A10 CDCP1 SEMA5A F13A1 PIK3C2A VPS13D CFL2 GALNT3 BMP6 SCNN1G CDH15 ARF4 RPL23 UBE2G1 APOC4 IL11 SH3BGRL3 APOF SKA1
QPRT ITGA4 SIGLEC10 GRB2 DSC3 ARMC3 TEKTL1 CLIC3 XPNPEP1 ST3GAL4 TUFT1 ARL6 EGF FAM20A CCN5 COMMD9 ADAM12 PGLYRP3 KDR NRG1 HSPA4 CSTB SHH LIPC ITGB1
LCAT FRMD7 SUB1 LIPI DNAJC3 PRSS57 HCRT DDB1 PTPRS TLR9 PAFAH1B1 FNDC4 CDSN TMPRSS11D PNOC PACSIN3 SRI TTR RPS5 NUDCD2 CFI REG3A LILRB2 MSMP CHMP2B
CDH17 ITGA1 SLC6A19 CCT3 GOLM1 RAB5B UEVLD SLC11A2 TNFSF4 PCSK9 FSCN1 FUT6 COPS3 LMAN2 PRSS23 PCSK1 MYH11 SLURP2 CEACAM6 STATH HAMP MACROH2A1 LY86 CSPG5 TKFC
ENPP2 CCT8 NUPR1 DARS1 SCARB2 MATN3 NUMA1 GP5 PRCP GSTT2B ADAMTSL5 INSR SCGB1A1 FTCD MIA MON2 EPCAM GMFG ATP6V0D2 CYTL1 ITGB2 SFT2D2 SECTM1 DIP2B GPX3
DNAJC8 COL25A1 CD248 RAB8A BCAS1 NENF POMC HMGN2 NTN1 HJV NAPSA RPL39 ANGPTL8 ERO1A TMPRSS2 SIGLEC1 CDK1 DEFB4A FABP5 FGFR3 ENDOD1 MAP2K2 LIPK SRPX2 PRKAR2B
NCAPG ATP6V0D1 TMEM52B PKD1 SPOCK1 PPIB CCT2 PTPRR YWHAZ SLC44A2 CKLF EIF4A1 RNLS GNG7 CXCL12 SLC26A4 PRCD ZG16B TMEM98 CTDSP1 H2BC5 ISG15 ERBB3 OAZ3 C1QTNF4
UXS1 FLNB GLE1 DEFA1 LYPD4 SFRP2 SLC23A1 NAAA SNF8 PLXDC1 RHOC B3GAT3 CPPED1 XYLT2 GGCT S100P TRIM26 SLC7A8 MTHFD2 HOOK3 RAB10 ERFE IL18 ENTPD5 CD274
ACY1 SELENOS GFER CA4 IL17RB GNL1 HPD PARP4 ATP5F1A GIPC1 SMOC2 RAB17 AMPD3 BPGM PDCD6 FOLR2 PLPP1 RPS27A FAU CSTA AGER FUT3 SCUBE1 PTHLH RLN1
RFNG LAMTOR1 CRY2 ENTPD6 FBF1 NIT2 IGFL2 ARF6 DEFB108B WFIKKN2 AMBP CENPE TMC5 PGM2 CP DIPK2A SLC27A2 RAB9A TTF2 ADAM28 IL20 MYDGF KRT74 LALBA CRH
IL3 KRT73 DKK2 RPS9 GCNT3 ACE PTH2 DEAF1 MUC13 PDZK1IP1 TSPAN8 BTC PCSK2 HAS2 TUBB4A SLC16A1 PGC ASAH1 LGI3 PLA2G6 CRTAP RPS28 CHST14 ANXA3 PDCD10
LDHAL6A ZP3 UBB SLC12A1 CXCL3 DEFB131A ATP6V1C2 FGFR2 CD9 DEFB1 GUSB C1QL1 TAFA5 NODAL ABHD14B FCAR LYPD1 ABCB1 WNT3A RPL34 ICAM1 NKX6-1 FGFBP1 VASN ZBED3
NUDT5 HMCN1 PRTG PODN SCGB3A1 CCN4 QDPR KRT24 RAP2B CD27 FTH1 ELANE GARS1 UPK2 PRDX5 PRKAR2A FXYD3 THNSL2 FRMD4B PARD3 RLN2 TTBK2 FGF1 KLHDC8B BAG6
S100A7 PGK2 TAFA1 ENPP6 SLC39A5 GPT DDI2 SPINK5 APP ARPC2 DEFB4B ITGB5 RBP5 EPHB2 DMXL2 CPNE7 ADAMTS5 KLKB1 FGF13 STK26 DNAJC9 GET3 FLG2 HSP90B1 ARHGDIA
AASDHPPT FDCSP PTX3 TSG101 MOB1B C1RL ARSK OLR1 UPK1B TAFA4 GLUL PRH2 PLA2G4B CANT1 PTPN23 MICOS10-NBL1 ALDOC H2AZ2 GRIA4 GATM PRKCI EPPIN-WFDC6 CALM3 DERPC LSAMP
YWHAQ SPTBN4 SCG2 STAMBP TRAPPC1 SCIN GNRH1 ARHGEF12 PSMA5 PCDHGB5 LRRC4C PGAP1 VDAC1 DLL1 ADH6 ANKRD44 ARPC5 ACOD1 KRT83 ALYREF JAM3 SLC5A12 SLC13A3 PA2G4 TGFBR2
FABP1 PRB3 CLCA2 VPS37B MSLN IGFL1 TOX4 FLT4 IL4I1 CCT5 CTRB2 KRT35 ANXA4 KLK14 EEF2 CA2 SPINK1 TRH AQP2 RHOB IGFL3 ADGRB1 CD160 LYPD8 H2BC12L
SLC9A1 PLEKHH3 RNF103-CHMP3 GSTP1 DEFA1B F2RL2 LGMN CXCL14 KLK8 LIPF CORIN HNMT PSG6 AADACL2 THY1 KPRP CRB1 MARCKS IQGAP1 ADA2 LCN6 PPIC LAMP2 RENBP NPPC
TECTA CALB1 TPT1 NDNF VCAM1 PRKRIP1 EXTL2 DEFB105A CARD11 PPP1CB MLPH CARTPT CSF2 ACTC1 AHNAK IL13 GPNMB CDKL1 UCN ATP1B3 ADGRV1 SERPINA5 ACTR1B MUC3B SCNN1A
BMP7 ADGRE3 JAG1 SPOCK3 AXL H2BC11 GTPBP2 TEKT3 SCGB2A1 GHDC SDCBP2 AGGF1 RAB7A ARMC8 PLAA PSMB4 CST2 BPTF SIL1 VPS37C TLE2 MOB1A GART CAPN2 KCTD11
NID1 TWF2 PSME1 RPS8 KRTDAP DRAXIN IL16 GSTCD MGAT5 AREG ALCAM RUVBL2 FKBPL CES3 PKDCC ADM2 ASL VASH1 FERMT3 SLC6A14 AKR1B1 TG MZB1 PRB4 PPIA
ADAMTS3 LY96 CRK CD86 AGR2 ATAD2 ENOX2 PDE4C AKR1B10 DDAH1 FGFR4 SIAE PPFIBP2 UBXN6 DEFB107B CRNN SPAG11B BPNT1 BTG2 RNASE3 STOM NIPBL NDUFAB1 NCKAP1L BPIFA1
XYLT1 AGA NCAM1 CD63 AGRP LY6D IL33R IL17B TEX101 ODAM CEP131 CD109 RAB5A CRIM1 FCER2 RAB4A ALDH8A1 IL1A EAF1 HBE1 GALM ATP6V1B2 NAGA GAA KIT
ALDH1A1 TAF6L ACTN3 PDIA4 MERTK FGF10 TAFA3 YWHAE CRYL1 NOTCH2NLB ABCA3 CLEC18A PGLYRP2 STX2 H2BC14 MSTN BAX ANPEP PROS1 CUL3 DEFB107A LIPH ARRDC4 SIRPA CD34
RHCG ERAP1 TXNDC16 SOAT1 RAB33B RPS3 RPL27 HDHD2 LAIR2 PIBF1 PDE8A GPM6A CBR3 UBL4A NRG3 HPGD VSTM2A SPRR2B BCR RSL24D1 SPINT2 PRSS22 CABP4 BHMT NPRL3
EXT2 HSPA13 SLIT2 ITGB7 LIPM ATP2B3 NMI ATP6V0A1 CD81 PLGLB2 DEFB106A YWHAG CTDSPL NME2 TNFRSF25 GGTLC3 CPNE4 GALNT1 CUBN CCL3 NOTCH3 PF4 CXXC1 HMGB2 ALDH1L1
PABPC3 HPRT1 NUDT9 PROK1 CST1 NRP1 TSPAN3 TOMM70 SULF1 TNFRSF18 FGFR1 VPS50 ALPG NRG4 ZNF446 APPL1 MMRN1 TPX2 FBN2 SSBP1 RPS29 SCAMP3 ZNF114 CNTN3 ADCY1
GNB2 KRT28 ACTR3 UNC119 KRT15 NCOA5 CRLF1 RBP3 TBC1D21 BLVRB RNASE6 FLOT2 DEFB104B KIF2B CD200R1 CTSK DBH MAPK15 C1GALT1C1 SLC19A1 LIPN LGALS9 CPA1 NSUN2 HAS3
PLGLB1 VSTM2L SEC14L2 PLXNA1 SPRR2A FXYD2 PRADC1 A2ML1 CCT4 LMNB2 SCRG1 NCSTN IL12A IL7 RHOF WNT4 PTPRU RALB BMP10 CDHR5 VAMP5 WIZ CEACAM16 PARP3 CEMIP
MVP DEFB104A RAB11A ALDH3B1 PRDX2 CHSY1 ABCB4 CLTCL1 SLC26A2 KIFC3 PRKAG2 RNASE4 TMPRSS4 CNTN4 ADAM9 ERMN ANGPTL4 GLB1 FKRP PATE4 ROBO4 HINT1 EPN3 AIMP1 LGI2
CXCL17 LYG2 PROK2 FAT4 MICAL1 EMC10 APOC2 LEAP2 PLA2G12B ACD NXPE1 ITIH4 GAPDH DEFB106B ATP6V0A4 KRT16 ITIH1 ALKAL2 GLOD4 ST3GAL3 CEP164 CTNS POLGARF CRHBP EMILIN2
